Organism: Homo sapiens
Source: Enrichr library Azimuth 2023
Set type: marker genes of a cell type
Resource: https://azimuth.hubmapconsortium.org/

Genes (9):
CXCR4, CD2, S100A6, LGALS1, CTSW, ZFP36L2, CEBPB, CD7, CCL5

Set: Lung v1-L1-Natural Killer T
